Compounds and their targets, Probes & Drugs
Organism: Homo sapiens

BORTEZOMIB: PSMA6 (biochemical pActivity 8.0); PSMB5 (biochemical pActivity 8.05)
MLN9708: PSMA6 (biochemical pActivity 8.13)
PD134419: PSMB1 (biochemical pActivity 4.46); PSMB5 (biochemical pActivity 8.07)
PD134415: PSMB1 (biochemical pActivity 4.64); PSMB5 (biochemical pActivity 7.66)
PSI: PSMB1 (biochemical pActivity 4.85); PSMB2 (biochemical pActivity 5.57)
Ridaifen-B: PSMB1 (biochemical pActivity 5.2); PSMB5 (biochemical pActivity 5.18); ESR1 (cellular pActivity 9.22)
CHEMBL2326261: PSMB1 (cellular pActivity 4.76); PSMB5 (cellular pActivity 4.68); PSMB2 (cellular pActivity 6.57)
PD084905: PSMB1 (cellular pActivity 5.69); PSMB5 (cellular pActivity 7.22)
PD134391: PSMB1 (cellular pActivity 6.1); PSMB2 (cellular pActivity 4.94); PSMB5 (cellular pActivity 7.3)
PD081859: PSMB1 (cellular pActivity 6.16); PSMB5 (cellular pActivity 7.24)
PD134393: PSMB1 (cellular pActivity 6.62); PSMB2 (cellular pActivity 5.98); PSMB5 (cellular pActivity 7.7)
PD134429: PSMB1 (cellular pActivity 6.85); PSMB2 (cellular pActivity 6.72); PSMB5 (cellular pActivity 8.52)
PD134425: PSMB1 (cellular pActivity 6.89); PSMB2 (cellular pActivity 6.47); PSMB5 (cellular pActivity 8.4)
PMID24946214C3b: PSMB1 (inhibitor; biochemical pActivity 6.62; cellular pActivity 6.62); PSMB5 (cellular pActivity 7.29)
UK-101: PSMB10 (cellular pActivity 4.6); PSMB9 (biochemical pActivity 6.85; cellular pActivity 6.98)
LU-005i: PSMB10 (cellular pActivity 6.22); PSMB9 (cellular pActivity 6.48); PSMB8 (cellular pActivity 7.77)
LU-002i: PSMB10 (cellular pActivity 6.75); PSMB2 (cellular pActivity 5.71)
Immunoproteasome inhibitor 1: PSMB2 (biochemical pActivity 5.05); PSMB1 (biochemical pActivity 6.57); PSMB5 (biochemical pActivity 5.93)
PD134403: PSMB2 (biochemical pActivity 5.3); PSMB5 (biochemical pActivity 7.64)
PD134411: PSMB2 (biochemical pActivity 5.43); PSMB5 (biochemical pActivity 8.01)
PD134417: PSMB2 (biochemical pActivity 5.43); PSMB5 (biochemical pActivity 8.11)
PD134399: PSMB2 (biochemical pActivity 5.45); PSMB5 (biochemical pActivity 7.45)
PD134423: PSMB2 (biochemical pActivity 5.53); PSMB5 (biochemical pActivity 8.3)
PD134421: PSMB2 (biochemical pActivity 5.75); PSMB5 (biochemical pActivity 8.24)
PD083761: PSMB2 (biochemical pActivity 5.88); PSMB1 (biochemical pActivity 6.16); PSMB5 (biochemical pActivity 7.6)
PD134427: PSMB2 (biochemical pActivity 6.58); PSMB5 (biochemical pActivity 8.57)
PD193756: PSMB2 (cellular pActivity 5.55); PSMB10 (inhibitor; covalent); PRE2 (inhibitor; covalent)
PD134433: PSMB2 (cellular pActivity 5.62); PSMB1 (cellular pActivity 7.7)
PD134395: PSMB2 (cellular pActivity 5.78); PSMB1 (cellular pActivity 5.9); PSMB5 (cellular pActivity 7.75)
PD134435: PSMB2 (cellular pActivity 5.94); PSMB1 (cellular pActivity 6.62); PSMB5 (cellular pActivity 9.52)
PD134397: PSMB2 (cellular pActivity 6.28); PSMB1 (cellular pActivity 6.32); PSMB5 (cellular pActivity 7.4)
PD134401: PSMB2 (cellular pActivity 6.72); PSMB1 (cellular pActivity 7.52); PSMB5 (cellular pActivity 8.7)
PD169486: PSMB2 (covalent)
PD169488: PSMB2 (covalent)
PD224554: PSMB5 (biochemical pActivity 4.09); PSMB8 (covalent; biochemical pActivity 4.96)
PD224556: PSMB5 (biochemical pActivity 4.35); PSMB8 (covalent; biochemical pActivity 5.04)
analog 18 [PMID: 28696697]: PSMB5 (biochemical pActivity 4.41)
DPLG3: PSMB5 (biochemical pActivity 4.49); PSMB8 (biochemical pActivity 8.35)
PD217029: PSMB5 (biochemical pActivity 5.12)
(2S)-7-hydroxyflavanone: PSMB5 (biochemical pActivity 5.28)
